# GO0016079 synaptic vesicle exocytosis

Organism: Homo sapiens
Source: miEAA, miRWalk GO mature

microRNAs (22):
hsa-let-7b-5p, hsa-let-7e-5p, hsa-miR-1-3p, hsa-miR-101-3p, hsa-miR-130b-3p, hsa-miR-148a-3p, hsa-miR-150-5p, hsa-miR-155-5p, hsa-miR-16-5p, hsa-mir-186, hsa-miR-186-5p, hsa-miR-193b-3p, hsa-miR-19b-3p, hsa-miR-222-3p, hsa-miR-26b-5p, hsa-miR-32-5p, hsa-miR-328-3p, hsa-miR-330-5p, hsa-miR-335-5p, hsa-miR-34a-5p, hsa-miR-7-5p, hsa-miR-93-5p
